Organism: Homo sapiens
Source: Enrichr library Rummagene kinases
Set type: gene sets mined from supplementary tables of open-access papers
Resource: https://rummagene.com/

Genes (25):
- KIT (KIT proto-oncogene, receptor tyrosine kinase)
- CRISPLD2 (cysteine rich secretory protein LCCL domain containing 2)
- SLCO4C1 (solute carrier organic anion transporter family member 4C1)
- CYP19A1 (cytochrome P450 family 19 subfamily A member 1)
- ELMO1 (engulfment and cell motility 1)
- SFRP2 (secreted frizzled related protein 2)
- TLR3 (toll like receptor 3)
- LRRC4C (leucine rich repeat containing 4C)
- AR (androgen receptor)
- FOXC2 (forkhead box C2)
- IGSF10 (immunoglobulin superfamily member 10)
- EEF1A2 (eukaryotic translation elongation factor 1 alpha 2)
- MET (MET proto-oncogene, receptor tyrosine kinase)
- PDE3A (phosphodiesterase 3A)
- HTRA4 (HtrA serine peptidase 4)
- EZR (ezrin)
- GPRC5C (G protein-coupled receptor class C group 5 member C)
- LRFN4 (leucine rich repeat and fibronectin type III domain containing 4)
- F3 (coagulation factor III, tissue factor)
- SCUBE3 (signal peptide, CUB domain and EGF like domain containing 3)
- CD302 (CD302 molecule)
- ZNF704 (zinc finger protein 704)
- GPC1 (glypican 1)
- MAF (MAF bZIP transcription factor)
- BCL2L1 (BCL2 like 1)

Gene list: PMC6308911-mmc1.xlsx-ENCODE IR IGH NGH-Unnamed 40 INSR
Study: PMC6308911
